Organism: Homo sapiens
Source: Probes & Drugs

Targets (22):
- ADORA3 (adenosine A3 receptor): biochemical pActivity 4.62
- ALDH1A1 (aldehyde dehydrogenase 1 family member A1): biochemical pActivity 4.5
- CTDSP1 (CTD small phosphatase 1): biochemical pActivity 5.14
- DACA: inhibitor; drug target
- DACB: inhibitor; drug target
- DACC: inhibitor; drug target
- FBXO3 (F-box protein 3): biochemical pActivity 5.15
- FFP: biochemical pActivity 4.3
- FTSI: inhibitor; drug target
- HPGD (15-hydroxyprostaglandin dehydrogenase): biochemical pActivity 4.53
- KDM4E (lysine demethylase 4E): biochemical pActivity 4.8
- KMT2A (lysine methyltransferase 2A): biochemical pActivity 4.72
- MAPT (microtubule associated protein tau): biochemical pActivity 4.5
- MEN1 (menin 1): biochemical pActivity 4.72
- MRCA: inhibitor; drug target
- MRCB: inhibitor; drug target
- MRDA: inhibitor; drug target
- NR1I2 (nuclear receptor subfamily 1 group I member 2): biochemical pActivity 4.66
- PBP3: inhibitor
- PBPA: inhibitor
- SKA: biochemical pActivity 6.33
- SLC15A2 (solute carrier family 15 member 2): cellular pActivity 4.54

Compound: CEFACLOR
